Organism: Homo sapiens
Source: GeneSigDB
Tissue: Lung
Study organism: Human
Platform: Custom cDNA Array
Source paper: PMID 15064725, table21

Genes (9):
ACTA2, GJA1, MST1, PHB1, SFTPC, SNRPB, SSBP1, WEE1, WFDC2

Signature: Lung_Tomida04_12genes
Table 2. A total of 12 predictive genes selected for the weighted-voting outcome classifier of nonsquamous cell carcinomas P-values were assigned based upon the frequency  with which signal-to-noise statistics  which were calculated for the 10 000 permutations of the sample labels in the nonsquamous cell carcinoma dataset  yielded better results than the actual signal-to-noise statistic.  ^Ranking of the signal-to-noise statistics for the genes in the squamous cell carcinoma dataset
